7SK snRNA binding
Homo sapiens, Gene Ontology annotations

Binding to a 7SK small nuclear RNA (7SK snRNA).

Identifier: GO:0097322
Synonyms: 7SK small nuclear RNA binding
Parent terms: is a snRNA binding
Aspect: molecular function
Evidence codes: IBA biological aspect of ancestor; IDA direct assay; IEA electronic annotation

Genes annotated directly (9):
- CCNT1 (cyclin T1): enables, IDA PMID:11713533; IEA
- CCNT2 (cyclin T2): enables, IDA PMID:11713533; IEA
- CDK9 (cyclin dependent kinase 9): enables, IDA PMID:11713533
- CELF3 (CUGBP Elav-like family member 3): enables, IEA
- DDX21 (DExD-box helicase 21): enables, IDA PMID:25470060
- HEXIM1 (HEXIM P-TEFb complex subunit 1): enables, IDA PMID:12832472; IDA (has input RNAcentral:URS0000734D8F_9606) PMID:18249148; IDA (has input RNAcentral:URS0000734D8F_9606) PMID:18483487; IDA PMID:19883659; 2 more
- HEXIM2 (HEXIM P-TEFb complex subunit 2): enables, IDA PMID:19883659; IBA
- LARP7 (La ribonucleoprotein 7, transcriptional regulator): enables, IDA (has input RNAcentral:URS0000734D8F_9606) PMID:18249148; IDA (has input RNAcentral:URS0000734D8F_9606) PMID:18483487; IDA PMID:27679474; IDA (has input RNAcentral:URS0000734D8F_9606) PMID:28431135; 1 more
- MEPCE (methylphosphate capping enzyme): enables, IDA (has input RNAcentral:URS0000734D8F_9606) PMID:28431135
